Organism: Mus musculus
Source: Gene Ontology annotations
Aspect: biological process
Evidence codes: IGI genetic interaction; ISO sequence orthology

Genes annotated directly (2):
- Ager (advanced glycosylation end product-specific receptor): involved in, IGI with UniProtKB:P05067-PRO_0000000093, Edn1, App, Edn1 (occurs in cerebral cortex) PMID:12808450
- App (amyloid beta precursor protein): involved in, ISO

Further genes annotated to more specific terms (26):
Adcy10 Adra1a Adra1d Adrb3 Agtr2 Atp1a1 Atp1a2 Atp2a2 Bin1 Chrm3 Fkbp1b Gjd3 Grk2 Npff Pde4d Pde5a Pik3r1 Pln Sptbn4 Spx Sri Tac1 Tnf Trpv1 Uts2
Zc3h12a

GO term: negative regulation of blood circulation
Any process that stops, prevents or reduces the frequency, rate or extent of blood circulation.
Identifier: GO:1903523
Synonyms: down regulation of blood circulation; down-regulation of blood circulation; downregulation of blood circulation
Parent terms: is a negative regulation of multicellular organismal process; is a regulation of blood circulation
Regulates: negatively regulates blood circulation
Child terms with annotated genes: negative regulation of heart contraction (26)
